# MLK4

Organism: Homo sapiens
Source: Harmonizome dataset Kinase Library Serine Threonine Kinome Atlas
Set type: kinase
Association: substrate-kinase associations from high-thorughput phosphoproteomics data
Measurement: protein phosphorylation by PSPA

Genes (100):
SPEN LRCH2 SQSTM1 SART1 DYNC1H1 EHBP1 DMAP1 FIP1L1 PALM2AKAP2 TNRC6C TUT7 EIF5B KCNMB4 VRK2 NKTR KIF2C TJP1 PER1 KAT7 MKI67 STK4 TRA2B IRS2 SCAF1 SRSF4
SRSF7 SFPQ ZBTB21 RPS27L ZNF608 VASP NEBL SF3B1 CWF19L2 KCNQ1 ARVCF STK26 SLC12A7 ZNF24 SRSF2 AKAP6 AKAP7 DOT1L ARHGDIA KLF10 ZRANB2 PTGDR2 TAF6L GRB2 SUDS3
KDM1A PTDSS1 SLC45A4 PHF3 BMS1 RPS27 ATRX DKC1 CTNNA1 TCEA1 PNP NCAPH2 RBM25 FXR2 PIMREG ZNF830 FKBP15 KIDINS220 UFD1 ADCY9 PGBD3 YBX3 HNRNPA3 FXR1 CLIC1
CDR2L TNS2 RANBP10 RCN2 MAP3K3 TP53 FLOT1 CENPK RRP15 CDK13 CDK16 PPP1R12A TGM1 CCNH SRRM1 MORC3 CAV2 MET CLK3 PDCD11 NAP1L5 INCENP NIFK NOP58 TBC1D4
